Organism: Homo sapiens
Source: Harmonizome
SNP-phenotype associations curated by ClinVar users from various sources

## Nephronophthisis 13
Genes: WDR19

## Mucopolysaccharidosis, MPS-I-H/S
Genes: IDUA

## May-Hegglin anomaly
Genes: MYH9

## Pseudoprimary hyperaldosteronism
Genes: SCNN1B, SCNN1G

## Schwannomatosis 2
Genes: LZTR1

## Paragangliomas 5
Genes: SDHA

## Polyarteritis nodosa
Genes: ADA2

## Nephronophthisis 16
Genes: ANKS6

## Narcolepsy 7
Genes: MOG

## Cyclical neutropenia
OMIM mapping confirmed by DO. [SN]. (Human Disease Ontology, DOID_5339)
Genes: ELANE

## Preeclampsia/eclampsia 4
Genes: STOX1

## Dystonia 16
Dystonia 16 (DYT16) is a very rare and newly discovered movement disorder which is characterized by early-onset progressive limb dystonia, laryngeal and oromandibular dystonia, and parkinsonism. (Orphanet Rare Disease Ontology, Orphanet_210571)
Genes: PRKRA

## Retinoblastoma
A retinal cell cancer and malignant neoplasm of retina and neuroblastoma and neuroendocrine tumors that derives_from the tissues of the retina. (Human Disease Ontology, DOID_768)
Genes: RB1

## p phenotype
Genes: A4GALT, B3GALNT1

## Bombay phenotype
Genes: FUT1

## Hypercholesterolaemia
Genes: LDLR

## Neonatal adrenoleucodystrophy
Genes: PEX5

## Hyperalphalipoproteinemia
An elevated concentration of high-density lipoprotein cholesterol (HDL) in the blood. (Human Phenotype Ontology, HP_0012184)
Genes: CETP

## Lissencephaly 3
Genes: TUBA1A

## CHARGE association
A syndrome that is acterized by a pattern of congenital anomalies including choanal atresia and malformations of the heart, inner ear, and retina. (Human Disease Ontology, DOID_0050834)
Genes: CHD7, SEMA3E

## Glanzmann's thrombasthenia
OMIM mapping confirmed by DO. [LS]. (Human Disease Ontology, DOID_2219)
Genes: ITGA2B, ITGB3

## VACTERL association
A syndrome that is characterized by the presence of at least three of the following: vertebral defects, anal atresia, cardiac defects, tracheo-esophageal fistula, renal anomalies, and limb abnormalities. (Human Disease Ontology, DOID_14679)
Genes: HOXD13

## Cleidocranial dysostosis
An osteochondrodysplasia that has_material_basis_in mutations in the RUNX2 gene which results_in undeveloped or absent located_in clavicle along with delayed closing of fontanels in the located_in skull. (Human Disease Ontology, DOID_13994)
Genes: RUNX2

## Hemoglobinopathy
Genes: HBB

## Cystinosis
Genes: CTNS

## Homocystinuria, pyridoxine-nonresponsive
Genes: CBS

## Dystonia 18
Paroxysmal exertion-induced dyskinesia (PED) is a form of paroxysmal dyskinesia (see this term), characterized by painless attacks of dystonia of the extremities triggered by prolonged physical activities. (Orphanet Rare Disease Ontology, Orphanet_98811)
Genes: SLC2A1

## Navajo neurohepatopathy
Genes: MPV17

## Nephronophthisis 18
Genes: CEP83

## Heterotopia
Genes: DCX


Collection: ClinVar Gene-Phenotype Associations
